CCR2 chemokine receptor binding
Mus musculus, Gene Ontology annotations

Binding to a CCR2 chemokine receptor.

Identifier: GO:0031727
Synonyms: monocyte chemoattractant protein 1 receptor binding
Parent terms: is a CCR chemokine receptor binding
Aspect: molecular function
Evidence codes: IEA electronic annotation; IPI physical interaction; ISA sequence alignment; ISO sequence orthology; ISS sequence or structural similarity

Genes annotated directly (8):
- Defb34 (defensin beta 34): enables, ISO
- Nup85 (nucleoporin 85): enables, ISA PMID:15995708
- Msmp (microseminoprotein, prostate associated): enables, ISS; IEA; ISO
- Ccl12 (C-C motif chemokine ligand 12): enables, IPI with Ccr2 PMID:8996246
- Ccl7 (C-C motif chemokine ligand 7): enables, IPI with Ccr2 PMID:8662823
- Defb15 (defensin beta 15): enables, ISO
- Ccl2 (C-C motif chemokine ligand 2): enables, IPI with Ccr2 PMID:8662823
- Ccr2 (C-C motif chemokine receptor 2): enables, IEA
